regulation of cytokinesis (GO:0032465)
Caenorhabditis elegans, WormEnrichr library GO Biological Process AutoRIF

Set type: genes linked to the term through PubMed papers that mention both

Genes (62):
air-2, ani-1, ani-2, ani-3, arl-8, bir-1, bir-2, brc-1, cdc-25.1, cgh-1, cpb-3, csc-1, cyb-3, cyk-1, cyk-3, cyk-4, dcap-1, emr-1, end-1, end-3, evl-20, fem-2, gck-1, gpr-1, icp-1,
itr-1, lem-2, lem-3, let-502, lin-17, lin-44, lin-5, lmn-1, max-2, mel-11, mex-5, mex-6, mlc-4, nmy-2, nud-1, pak-1, pph-6, rei-1, rga-2, rhgf-2, rho-1, saps-1, sep-1, spe-11, spe-44,
sqv-1, sqv-2, sqv-6, syx-4, tlk-1, unc-45, unc-54, unc-59, unc-60, unc-61, vab-3, zen-4
